GO term: histone H3K9me2/3 reader activity
Species: Gallus gallus
Database: Gene Ontology annotations
Description: A histone reader that recognizes a histone H3 trimethylated at lysine 9. In some organisms, there is only H3K9me2, not H3K9me3, but this modification is recognized by homologous readers.
Identifier: GO:0062072
Parent terms: is a histone H3 reader activity
Aspect: molecular function
Evidence codes: IBA biological aspect of ancestor; IEA electronic annotation

Genes annotated directly (4):
- CBX2 (chromobox 2): enables, IBA; IEA
- CDYL (chromodomain Y-like): enables, IBA
- HDGFRP2 (hepatoma-derived growth factor-related protein 2): enables, IBA; IEA
- MPHOSPH8 (M-phase phosphoprotein 8): enables, IBA; IEA

Genes annotated directly: enables, IEA (10):
SUV39H2 SUZ12 CBX3 PHF13 BRD3 CBX5 UHRF1 CBX1 TNRC18 ATRX
